Gene list: cytoplasmic part (part 3 of 3)
Species: Homo sapiens
Database: Harmonizome dataset LOCATE Predicted Protein Localization Annotations
Description: Any constituent part of the cytoplasm, all of the contents of a cell excluding the plasma membrane and nucleus, but including other subcellular structures. (Gene Ontology, GO_0044444)
Link: http://locate.imb.uq.edu.au/searchpages/HumanGO:0044444.shtml
Set type: cellular component
Association: protein-cellular component associations by sequence similarity to localization sequences
Measurement: association by computational motif search

Genes, continued:
PRDM12, PRDM13, PRDM16-DT, PRDX2, PRDX3, PRDX4, PRDX5, PRDX6, PREB, PRELID1, PRELID2, PRELID3A, PRELP, PREPL, PRG4, PRH1, PRH2, PRIM1, PRKAB1, PRKAB2, PRKACB, PRKACG, PRKAR1B, PRKCSH, PRKD1,
PRKD2, PRKDC, PRKX, PRKY, PRLH, PRLR, PRMT1, PRMT2, PRMT5, PRMT6, PRMT9, PRND, PRNP, PROB1, PROCR, PRODH, PRODH2, PROM1, PROM2, PRORP, PROSER1, PRPF38B, PRPF39, PRPF8, PRPH,
PRPS2, PRPSAP1, PRR11, PRR14, PRR16, PRR27, PRR34, PRR4, PRR5, PRR5L, PRR7, PRRC2B, PRRG3, PRRT1, PRRT3, PRRT4, PRSS16, PRSS23, PRSS27, PRSS33, PRSS47P, PRSS48, PRSS53, PRSS54, PRSS56,
PRSS8, PRTG, PRTN3, PRUNE1, PRXL2A, PRXL2B, PRXL2C, PSAT1, PSEN2, PSG1, PSG3, PSG5, PSG9, PSMA4, PSMA6, PSMA7, PSMA8, PSMB1, PSMB3, PSMB4, PSMB5, PSMB6, PSMB7, PSMB8, PSMB9,
PSMD11, PSMD12, PSMD14, PSMD2, PSMD5, PSMD7, PSME1, PSME2, PSME3, PSME4, PSMF1, PSMG3, PSORS1C2, PSPHP1, PTAR1, PTBP3, PTCD1, PTCD2, PTCD3, PTCH1, PTCH2, PTCHD3P1, PTCHD4, PTCRA, PTER,
PTGDS, PTGES2, PTGFRN, PTGIS, PTGR1, PTGR2, PTGR3, PTGS1, PTGS2, PTH2, PTK2B, PTK7, PTOV1, PTP4A3, PTPA, PTPMT1, PTPN14, PTPN20, PTPN20CP, PTPRA, PTPRB, PTPRC, PTPRD, PTPRE, PTPRF,
PTPRH, PTPRJ, PTPRK, PTPRM, PTPRN2, PTPRO, PTPRQ, PTPRR, PTPRS, PTPRT, PTPRU, PTPRZ1, PTRH1, PTRH2, PTRHD1, PTS, PTX4, PUDP, PUF60, PUM1, PUM2, PUS10, PUS7, PVR, PVT1,
PWP2, PXDC1, PXDN, PXMP2, PXMP4, PXN, PYCARD, PYCR1, PYCR2, PYCR3, PYGB, PYGL, PYGM, PYGO2, PYROXD2, PYY2, PYY3, QDPR, QKI, QPRT, QRFP, QRFPR, QRICH1, QRICH2, QRSL1,
QSER1, QSOX1, QSOX2, QTGAL, QTMAN, QTRT1, QTRT2, RAB10, RAB11FIP1, RAB11FIP5, RAB12, RAB17, RAB19, RAB1B, RAB20, RAB21, RAB22A, RAB25, RAB26, RAB28, RAB29, RAB2B, RAB34, RAB35, RAB36,
RAB38, RAB39A, RAB39B, RAB3A, RAB3GAP2, RAB4A, RAB4B, RAB5IF, RAB6C, RAB6D, RAB7A, RAB7B, RAB9A, RAB9B, RAB9BP1, RABGAP1L, RABGGTA, RABGGTB, RABL3, RABL6, RACGAP1, RACK1, RAD18, RAD21-AS1, RAD23B,
RAD51B, RAD51C, RAD51D, RAD9A, RAD9B, RADX, RAET1E, RAET1G, RAET1L, RALGAPA1, RALGAPA2, RALGAPB, RALGDS, RALGPS2, RALY, RAN, RANBP17, RANBP6, RANGAP1, RAP1BL, RAP1GAP, RAP1GAP2, RAPGEF2, RAPGEF3, RAPGEF5,
RARG, RARRES2, RASA4, RASA4CP, RASAL2, RASAL3, RASD2, RASGRP2, RASGRP3, RASL10A, RASL10B, RASSF9, RAVER2, RB1CC1, RBBP6, RBBP7, RBBP9, RBFA, RBFOX1, RBIS, RBM12, RBM12B, RBM14, RBM23, RBM24,
RBM25, RBM33, RBM38, RBM42, RBM43, RBM47, RBMX2, RBP3, RBP4, RBPJ, RCAN1, RCBTB1, RCC1L, RCCD1, RCE1, RCL1, RCN1, RCN2, RCN3, RD3, RDH11, RDH13, RDH14, RDH16, RDH5,
RDH8, RDM1, REEP1, REEP2, REEP3, REEP4, REEP5, REG4, RELCH, RELL1, RELL2, RELN, REN, REPS1, RER1, REREP3, RERG, RERGL, RESP18, RET, RETREG2, RETSAT, REV3L, REXO1L4P, REXO2,
REXO6P, RFC3, RFESD, RFK, RFNG, RFPL1, RFPL3, RFPL4A, RFT1, RFX3, RFX4, RFX7, RGCC, RGL2, RGL3, RGMA, RGMB-AS1, RGPD4, RGS11, RGS3, RGS6, RGS9, RGS9BP, RHBDD2, RHBDD3,
RHBDF1, RHBDL2, RHBDL3, RHCE, RHD, RHEB, RHEBL1, RHEX, RHOA, RHOC, RHOD, RHOT1, RHOT2, RHOV, RHPN2, RIC1, RIC3, RIC8A, RIC8B, RICTOR, RIDA, RIGI, RIIAD1, RIMS2, RIOX2,
RIPK3, RIPOR1, RIPOR3, RIPPLY1, RIPPLY2, RITA1, RLIG1, RLN3, RMDN1, RMDN2, RMDN3, RMI1, RMND1, RMP64, RNASE13, RNASE9, RNASEH1, RNASEH2A, RNASEH2B, RNASEH2C, RNASEK, RNASEL, RNASET2, RNF103, RNF114,
RNF122, RNF123, RNF130, RNF139, RNF145, RNF150, RNF175, RNF185, RNF19A, RNF213, RNF214, RNF215, RNF26, RNF32, RNF39, RNF41, RNF5, RNFT1, RNFT2, RNLS, RNPEP, ROBO1, ROBO2, ROBO3, ROBO4,
ROGDI, ROM1, ROPN1L, RP9P, RPA2, RPA3, RPAIN, RPAP1, RPE, RPGRIP1, RPH3AL, RPL10A, RPL10AP3, RPL10P12, RPL10P16, RPL10P8, RPL10P9, RPL11, RPL12, RPL12P1, RPL12P2, RPL13, RPL13A, RPL13AP20, RPL13AP22,
RPL13AP6, RPL13AP7, RPL13P12, RPL14, RPL15, RPL15P11, RPL15P3, RPL18AP16, RPL18P4, RPL19, RPL19P9, RPL21, RPL21P119, RPL21P131, RPL21P20, RPL21P53, RPL21P76, RPL21P93, RPL21P97, RPL23, RPL23A, RPL23AP14, RPL23AP2, RPL23AP25, RPL23AP37,
RPL23AP42, RPL23AP64, RPL23AP82, RPL26P32, RPL27, RPL27A, RPL27AP6, RPL27P8, RPL28, RPL29P23, RPL3, RPL32, RPL32P16, RPL32P17, RPL32P18, RPL32P3, RPL32P36, RPL34, RPL35, RPL35A, RPL35P1, RPL35P5, RPL36, RPL36P5, RPL36P8,
RPL37A, RPL39, RPL39L, RPL39P21, RPL3L, RPL4P5, RPL5, RPL6, RPL6P19, RPL7, RPL7A, RPL7AP30, RPL7AP62, RPL7AP66, RPL7P46, RPL8, RPL9, RPL9P25, RPLP0P9, RPLP1P12, RPLP2P3, RPN1, RPN2, RPP30, RPP40,
RPRD2, RPS10P15, RPS10P29, RPS11, RPS13, RPS14, RPS15, RPS15A, RPS15AP11, RPS15AP17, RPS15AP25, RPS15P4, RPS16, RPS16P1, RPS16P5, RPS18P9, RPS19BP1, RPS20, RPS21, RPS23, RPS24, RPS25, RPS25P6, RPS27L, RPS28,
RPS29, RPS29P3, RPS2P12, RPS2P20, RPS2P31, RPS2P40, RPS2P8, RPS3AP20, RPS3AP5, RPS4X, RPS4Y1, RPS4Y2, RPS5, RPS6, RPS6KA1, RPS6KA2, RPS6KC1, RPS6KL1, RPSAP12, RPSAP20, RPSAP47, RPSAP48, RPSAP55, RPTN, RPUSD1,
RPUSD2, RPUSD3, RPUSD4, RRAGA, RRAGC, RRBP1, RRM2, RRN3, RSAD1, RSAD2, RSBN1, RSPH9, RSPRY1, RSU1, RTBDN, RTKN2, RTL8A, RTL8B, RTN1, RTN2, RTN3, RTN4, RTN4IP1, RTN4R, RTN4RL1,
RTN4RL2, RTP1, RTP5, RTRAF, RTTN, RUBCN, RUBCNL, RUMY2, RUSF1, RUVBL2, RWDD2A, RWDD4, RXFP2, RXYLT1, RYK, RYR1, RYR2, RYR3, S100A16, S100A2, S1PR3, SAA1, SAA3P, SAA4, SACK1A,
SACK1C, SACK1D, SACK1E, SACK1H, SACM1L, SACS, SAMD12, SAMD4A, SAMD4B, SAP130, SAP30, SAPCD1, SAR1A, SAR1AP1, SAR1B, SARAF, SARDH, SARM1, SARS2, SAT1, SAT2, SAXO2, SAXO4, SAXO5, SAXO6,
SAYSD1, SBDS, SBF1, SBF2-AS1, SBNO1, SBNO2, SBSN, SC5D, SCAI, SCAMP4, SCAP, SCARB1, SCARB2, SCARF2, SCCPDH, SCFV, SCGB1C1, SCGB1D4, SCGB2B2, SCGB3A1, SCGB3A2, SCGN, SCLY, SCN2B, SCN3A,
SCN4A, SCN4B, SCN5A, SCN7A, SCN9A, SCNM1, SCNN1A, SCNN1D, SCO1, SCO2, SCOC, SCP2, SCP2D1, SCPEP1, SCRIB, SCRN1, SCRN2, SCUBE1, SCUBE2, SCYL2, SCYL3, SDAD1, SDC3, SDCBP, SDE2,
SDF2, SDF2L1, SDF4, SDHA, SDHAF1, SDHAF2, SDHAF3, SDHAF4, SDHAP2, SDHC, SDHD, SDR16C5, SDR16C6P, SDR39U1, SDR42E1, SDR9C7, SEC11A, SEC11B, SEC11C, SEC14L5, SEC16A, SEC16B, SEC22B, SEC23B, SEC24B,
SEC31A, SEC31B, SEC61A1, SEC61A2, SEC62, SECTM1, SEL1L, SEL1L2, SEL1L3, SELENBP1, SELENOI, SELENOK, SELENOS, SELENOT, SELENOW, SELPLG, SEM1, SEMA3B, SEMA3D, SEMA4A, SEMA4B, SEMA4G, SEMA6A, SEMA6B, SEMA6D,
SEMG1, SEPSECS, SEPTIN10, SEPTIN12, SEPTIN4, SEPTIN5, SEPTIN6, SEPTIN7P2, SEPTIN7P3, SEPTIN8, SEPTIN9, SERAC1, SERHL, SERHL2, SERINC4, SERP1, SERP2, SERPINA1, SERPINA10, SERPINA11, SERPINA13P, SERPINA2, SERPINA3, SERPINA4, SERPINA5,
SERPINA6, SERPINA7, SERPINA9, SERPINB1, SERPINB13, SERPINB2, SERPINB6, SERPINB9, SERPINC1, SERPIND1, SERPINE1, SERPINE2, SERPINF1, SERPINF2, SERPING1, SERPINH1, SERPINI1, SERPINI2, SERTAD4-AS1, SESTD1, SETD6, SETD9, SETSIP, SEZ6, SEZ6L,
SF1, SF3B3, SFI1, SFT2D2, SFT2D3, SFTPA1, SFTPA2, SFTPB, SFXN1, SFXN2, SFXN3, SFXN4, SFXN5, SGCA, SGCB, SGCE, SGCZ, SGF29, SGK1, SGPL1, SGPP1, SGPP2, SGSH, SGSM1, SGSM2,
SH2B2, SH2D4B, SH2D5, SH2D7, SH3BGR, SH3BP4, SH3BP5, SH3BP5L, SH3D19, SH3GLB2, SH3RF1, SH3RF2, SH3TC1, SH3YL1, SHANK2-AS3, SHANK3, SHARPIN, SHC2, SHC3, SHCBP1L, SHF, SHISA2, SHISA3, SHISA4, SHISA5,
SHISA8, SHMT2, SHOC2, SHPK, SHQ1, SHROOM1, SHROOM3, SI, SIAE, SIDT1, SIDT2, SIGIRR, SIGLEC1, SIGLEC5, SIGLEC6, SIGLECL1, SIGMAR1, SIL1, SIMC1, SIPA1, SIPA1L3, SIRPA, SIRPB1, SIRPB2, SIRPD,
SIRPG, SIRT3, SIRT4, SIRT5, SIT1, SIX3, SKA3, SKOR1, SKOR2, SLA, SLAIN1, SLAIN2, SLAMF1, SLAMF6, SLAMF7, SLAMF8, SLAMF9, SLC10A7, SLC11A1, SLC11A2, SLC12A1, SLC12A2, SLC12A4, SLC12A6, SLC13A1,
SLC13A3, SLC13A4, SLC15A3, SLC15A4, SLC16A11, SLC17A1, SLC17A2, SLC17A9, SLC18A2, SLC1A1, SLC1A2, SLC1A3, SLC1A6, SLC1A7, SLC22A10, SLC22A12, SLC22A23, SLC22A31, SLC22A5, SLC22A7, SLC23A3, SLC24A1, SLC24A4, SLC25A1, SLC25A10,
SLC25A11, SLC25A12, SLC25A13, SLC25A14, SLC25A15, SLC25A16, SLC25A17, SLC25A18, SLC25A19, SLC25A2, SLC25A20, SLC25A21, SLC25A22, SLC25A23, SLC25A24, SLC25A25, SLC25A26, SLC25A27, SLC25A28, SLC25A29, SLC25A3, SLC25A30, SLC25A31, SLC25A32, SLC25A33,
SLC25A34, SLC25A35, SLC25A36, SLC25A37, SLC25A38P1, SLC25A39, SLC25A4, SLC25A40, SLC25A41, SLC25A42, SLC25A43, SLC25A44, SLC25A45, SLC25A46, SLC25A47, SLC25A5, SLC25A51, SLC25A52, SLC25A53, SLC25A6, SLC26A3, SLC26A5, SLC26A6, SLC27A1, SLC27A2,
SLC27A3, SLC27A4, SLC27A5, SLC27A6, SLC29A4P1, SLC2A1, SLC2A11, SLC2A13, SLC2A4RG, SLC2A8, SLC30A1, SLC30A10, SLC30A2, SLC30A3, SLC30A4, SLC30A5, SLC30A6, SLC30A7, SLC30A8, SLC30A9, SLC32A1, SLC33A1, SLC35A1, SLC35A2, SLC35A3,
SLC35A4, SLC35A5, SLC35B1, SLC35B2, SLC35B3, SLC35B4, SLC35D2, SLC35D3, SLC35E1, SLC35E2B, SLC35E3, SLC35E4, SLC35F5, SLC35G2, SLC35H1, SLC36A2, SLC36A3, SLC36A4, SLC37A2, SLC37A4, SLC38A10, SLC38A2, SLC38A5, SLC39A1, SLC39A10,
SLC39A11, SLC39A12, SLC39A13, SLC39A14, SLC39A2, SLC39A3, SLC39A4, SLC39A5, SLC39A6, SLC39A7, SLC39A8, SLC39A9, SLC3A1, SLC40A1, SLC41A2, SLC43A2, SLC44A3, SLC44A5, SLC45A4, SLC47A2, SLC49A3, SLC4A11, SLC4A2, SLC4A3, SLC4A4,
SLC4A5, SLC4A7, SLC4A8, SLC51A, SLC52A1, SLC52A2, SLC5A7, SLC5A9, SLC60A1, SLC66A2, SLC66A3, SLC67A1, SLC67A1-AS, SLC68A1, SLC6A10PB, SLC6A9, SLC71A1, SLC71A2, SLC71A3P, SLC7A4, SLC8A1, SLC8A3, SLC8B1, SLC9A1, SLC9A5,
SLC9A6, SLC9A8, SLC9A9, SLC9C1, SLC9D1, SLCO1B3, SLCO4C1, SLIRP, SLIRP-OT1, SLIT1, SLIT2, SLIT3, SLITRK3, SLITRK4, SLITRK5, SLITRK6, SLN, SLX1A, SLX4IP, SMA4, SMAGP, SMARCA1, SMC1B, SMCHD1, SMCO3,
SMCO4, SMCO4P1, SMDT1, SMG5, SMG6, SMG7, SMG8, SMIM10, SMIM10L2A, SMIM11, SMIM19, SMIM21, SMIM24, SMIM26, SMIM43, SMIM45, SMIM5, SMPD1, SMPD2, SMPD4, SMPD5, SMPDL3A, SMPDL3B, SMR3A, SMS,
SMTN, SMYD2, SNAP23, SNAP25, SNAP29, SNAP47, SNAP91, SNAPC4, SNAPC5, SND1, SNED1, SNF8, SNHG29, SNHG5, SNORC, SNORD36C, SNRK, SNRNP70, SNRPE, SNRPG, SNTB2, SNTG2, SNURF, SNX12, SNX15,
SNX18, SNX21, SNX29, SNX3, SNX30, SNX5, SNX6, SNX9, SOCS1, SOD2, SOFU1, SON, SORBS3, SORCS1, SORCS2, SORT1, SOWAHA, SOWAHB, SOWAHC, SOWAHD, SOX5, SP2, SPACA1, SPACA3, SPACDR,
SPAG11A, SPAG11B, SPAG16, SPAG6, SPAG9, SPAM1, SPATA16, SPATA17, SPATA18, SPATA19, SPATA20, SPATA24, SPATA2L, SPATA31A1, SPATA31A6, SPATA31A7, SPATA31B1P, SPATA31C1, SPATA31D3, SPATA31D4, SPATA31E2P, SPATA31E3P, SPATA31F2P, SPATA31G1, SPATA31J1,
SPATA4, SPATA41, SPATA6L, SPATC1, SPATC1L, SPC24, SPCS2, SPCS2P4, SPCS3, SPDYE1, SPDYE3, SPDYE5, SPDYE9, SPECC1, SPEF1, SPEG, SPEM1, SPEN, SPESP1, SPG11, SPG21, SPG7, SPHK1, SPHK2, SPIN1,
SPIN2A, SPIN2B, SPIN3, SPIN4, SPINT3, SPN, SPNS3, SPO11, SPOCK2, SPP2, SPPL2A, SPPL2B, SPPL2C, SPPL3, SPR, SPRED3, SPRING1, SPRN, SPRYD4, SPRYD7, SPSB1, SPTBN1, SPTBN2, SPTLC1, SPTLC3,
SPTSSA, SPX, SQLE, SQOR, SRBD1, SRC, SRCIN1, SRD5A1, SRD5A2, SRD5A3, SREK1, SRGN, SRL, SRP14, SRP54, SRP68, SRPK1, SRPK3, SRPRA, SRPRB, SRRD, SRRM2, SRSF1, SRXN1, SS18,
SS18L1, SS18L2P1, SSBP1, SSBP3-AS1, SSC4D, SSC5D, SSH1, SSH2, SSH3, SSPOP, SSR1, SSR2, SSR3, SSR4, SSUH2, SSX9P, ST3GAL1, ST3GAL2, ST3GAL3, ST3GAL4, ST3GAL5, ST3GAL6, ST6GAL1, ST6GAL2, ST6GALNAC1,
ST6GALNAC2, ST6GALNAC3, ST6GALNAC4, ST6GALNAC5, ST6GALNAC6, ST7, ST7L, ST8SIA1, ST8SIA2, ST8SIA3, ST8SIA4, ST8SIA6, STAG3L1, STAG3L3, STAG3L4, STAMBP, STAMBPL1, STAP2, STAR, STARD10, STARD3, STARD7-AS1, STARD9, STEAP1, STEAP1B,
STEAP2, STEAP3, STEAP4, STIMATE, STK11IP, STK16, STK17A, STK17B, STK24, STK31, STK32C, STK39, STK4, STK40, STKLD1, STMN3, STMP1, STOML1, STOML2, STON2, STOX1, STPG2, STRA13, STRA6, STRA8,
STRADA, STRADBP1, STRAP, STRC, STRIP1, STRIP2, STRN3, STS, STX10, STX11, STX12, STX16, STX17, STX18, STX19, STX1A, STX1B, STX2, STX3, STX4, STX5, STX6, STX7, STX8, STXBP5,
STXBP5L, STXBP6, STYK1, STYXL1, STYXL2, SUCLA2, SUCLA2P1, SUCLG1, SUCLG2, SUCLG2P2, SUCO, SUFU, SUGCT, SULF1, SULF2, SULT1A1, SULT1A4, SULT1B1, SULT1C4, SULT1C5P, SULT2A1, SULT2B1, SUMF1, SUMF2, SUN3,
SUN5, SUOX, SUPT16H, SUPT4H1, SUPV3L1, SURF1, SURF4, SUSD1, SUSD3, SVEP1, SWSAP1, SYCP2L, SYF2, SYN1, SYN2, SYN3, SYNE1, SYNE2, SYNE3, SYNE4, SYNGR3, SYNJ1, SYNJ2, SYNPO2L, SYNRG,
SYPL2, SYT14, SYT15, SYT17, SYT6, SYT7, SYT8, SYT9, SYTL1, SYVN1, TAC1, TAC4, TACC1, TACO1, TACR2, TADA1, TAF1, TAF1A, TAF1C, TAF1D, TAF1L, TAF2, TAF4B, TAFA3, TAFA4,
TAFAZZIN, TAGLN, TAGLN2, TAGLN3, TAL1, TALDO1, TAMM41, TANGO2, TANGO6, TAOK2, TAP1, TAP2, TAPBP, TAPBPL, TAPT1, TARBP1, TARM1, TAS2R41, TASOR2, TASP1, TAT, TATDN1, TATDN3, TBC1D19, TBC1D20,
TBC1D21, TBC1D22A, TBC1D22B, TBC1D23, TBC1D27P, TBC1D31, TBC1D32, TBC1D3P1-DHX40P1, TBC1D8, TBC1D9, TBCCD1, TBCD, TBK1, TBL2, TBL3, TBP, TBR1, TBX18, TBXAS1, TCAF1P1, TCAF2P1, TCAIM, TCEAL4, TCEANC2, TCF19,
TCF7, TCHP, TCIM, TCL1A, TCL1B, TCL6, TCOF1, TCTA, TCTN1, TCTN2, TCTN3, TDH, TDRD10, TDRD6, TDRD7, TDRD9, TDRP, TEAD1, TECPR1, TECPR2, TECR, TECRL, TEDC1, TEDC2, TEDDM1,
TEFM, TEK, TEKT2, TENM1, TENM3, TENM4, TENT5A, TENT5B, TEP1, TEPSIN, TERF1P3, TERF1P5, TERF2, TERT, TESPA1, TET3, TEX10, TEX101, TEX11, TEX14, TEX15, TEX19, TEX261, TEX264, TEX28P2,
TEX30, TEX41, TEX47, TEX56P, TFAM, TFB1M, TFB2M, TFDP1, TFDP2, TFEC, TFIP11, TFR2, TGDS, TGFBI, TGFBR2, TGOLN2, TGS1, TH, THADA, THAP12, THAP4, THAP9, THEM4, THEM5, THEM6,
THEMIS, THEMIS2, THG1L, THNSL2, THOC1, THOC3, THOC6, THPO, THSD1, THSD7A, THUMPD1, THY1, TIAL1, TICAM1, TICRR, TIMM10, TIMM10B, TIMM17A, TIMM17B, TIMM21, TIMM22, TIMM23, TIMM44, TIMM50, TIMM8A,
TIMM8B, TIMM9, TIMMDC1, TIMP3, TINAG, TINAGL1, TINF2, TIPE1, TIPE2, TIPRL, TJP1, TJP3, TK2, TKFC, TKT, TKTL1, TKTL2, TLCD1, TLCD3A, TLE1, TLE4, TLL2, TLR9, TM2D1, TM2D2,
TM4SF19, TM6SF2, TM7SF2, TM9SF1, TM9SF2, TM9SF3, TMBIM1, TMBIM4, TMBIM6, TMC2, TMC3, TMC4, TMC5, TMC6, TMC8, TMCC2, TMCO1, TMED1, TMED10, TMED3, TMED4, TMED5, TMED6, TMED7, TMED7-TICAM2,
TMED9, TMEM100, TMEM101, TMEM102, TMEM105, TMEM106C, TMEM107, TMEM108, TMEM109, TMEM11, TMEM114, TMEM115, TMEM117, TMEM119, TMEM120A, TMEM121, TMEM121B, TMEM123, TMEM126A, TMEM126B, TMEM127, TMEM128, TMEM130, TMEM131, TMEM131L,
TMEM132A, TMEM132B, TMEM132C, TMEM132E, TMEM135, TMEM138, TMEM140, TMEM141, TMEM143, TMEM145, TMEM14A, TMEM14C, TMEM150A, TMEM150C, TMEM151B, TMEM154, TMEM158, TMEM160, TMEM161B, TMEM161BP1, TMEM163, TMEM165, TMEM168, TMEM17, TMEM176B,
TMEM177, TMEM178A, TMEM179B, TMEM181, TMEM182, TMEM183A, TMEM183BP, TMEM184B, TMEM185A, TMEM186, TMEM190, TMEM191C, TMEM192, TMEM200A, TMEM201, TMEM202, TMEM204, TMEM214, TMEM215, TMEM218, TMEM219, TMEM220, TMEM222, TMEM223, TMEM229B,
TMEM230, TMEM231, TMEM232, TMEM234, TMEM235, TMEM237, TMEM238, TMEM243, TMEM244, TMEM245, TMEM25, TMEM250, TMEM252, TMEM253, TMEM255A, TMEM255B, TMEM256, TMEM259, TMEM26, TMEM260, TMEM263, TMEM266, TMEM268, TMEM270, TMEM273,
TMEM31, TMEM35A, TMEM38B, TMEM39A, TMEM41A, TMEM41B, TMEM44, TMEM51, TMEM52, TMEM54, TMEM59, TMEM59L, TMEM60, TMEM61, TMEM62, TMEM64, TMEM65, TMEM67, TMEM68, TMEM69, TMEM70, TMEM72, TMEM79, TMEM80, TMEM82,
TMEM86B, TMEM87A, TMEM87B, TMEM88, TMEM89, TMEM9, TMEM91, TMEM92, TMEM94, TMEM97, TMEM98, TMEM9B, TMIE, TMIGD1, TMIGD2, TMLHE, TMOD2, TMPO, TMPPE, TMPRSS11A, TMPRSS12, TMPRSS4, TMPRSS7, TMT1A, TMT1B,
TMTC1, TMTC2, TMTC3, TMTC4, TMUB1, TMUB2, TMX1, TMX2, TMX3, TMX4, TNC, TNFAIP3, TNFAIP8, TNFRSF10A, TNFRSF10A-DT, TNFRSF12A, TNFRSF14, TNFRSF25, TNFRSF6B, TNFSF10, TNFSF11, TNK1, TNK2, TNNI1, TNNI2,
TNNI3, TNNI3K, TNNT1, TNNT2, TNPO3, TNR, TNRC18P2, TNRC6A, TNS1, TNS3, TNXB, TOGARAM1, TOM1, TOM1L1, TOM1L2, TOMM20, TOMM20L, TOMM22, TOMM40, TOMM40L, TOMM7, TONSL, TOP1, TOP1MT, TOP3A,
TOP3B, TOP6BL, TOR1A, TOR1AIP1, TOR1B, TOR2A, TOR3A, TOX2, TOX3, TP53AIP1, TP53I13, TP53TG3, TP73, TPCN1, TPD52L2, TPGS2, TPH1, TPI1, TPK1, TPM1, TPO, TPP1, TPP2, TPR, TPRG1L,
TPRKB, TPRN, TPRX1, TPSB2, TPSD1, TPST1, TPST2, TPTE, TPTE2, TRABD2A, TRABD2B, TRAF3IP2, TRAF3IP2-AS1, TRAM1, TRAM1L1, TRAM2, TRAP1, TRAPPC1, TRAPPC13, TRAPPC2, TRAPPC2L, TRAPPC3, TRAPPC3L, TRAPPC4, TRAPPC5,
TRAPPC6A, TRAPPC6B, TRAPPC9, TRAT1, TRDMT1, TRDN, TREH, TREM1, TREML1, TREML3P, TREML4, TRHDE-AS1, TRIL, TRIM14, TRIM16, TRIM16L, TRIM36, TRIM51EP, TRIM56, TRIM62, TRIM71, TRIP11, TRIP13, TRIT1, TRMO,
TRMT1, TRMT10B, TRMT10C, TRMT11, TRMT112, TRMT112P6, TRMT1L, TRMT2B, TRMT44, TRMT5, TRMT61B, TRMU, TRNT1, TRO, TRPC4, TRPC4AP, TRPC6, TRPM1, TRPM2, TRPM3, TRPM4, TRPM5, TRPM6, TRPM7, TRPM8,
TRPT1, TRPV1, TRPV2, TRPV3, TRPV4, TRPV6, TRRAP, TRUB2, TSBP1, TSC1, TSC2, TSC22D1, TSC22D2, TSFM, TSG1, TSGA10IP, TSHR, TSHZ1, TSHZ3, TSKU, TSNARE1, TSPAN11, TSPAN32, TSPAN7, TSPEAR,
TSPO, TSPO2, TSPY8, TSSK4, TST, TSTD2, TTBK2, TTC13, TTC17, TTC19, TTC22, TTC28, TTC29, TTC39A, TTC39B, TTC4, TTC6, TTC7B, TTC8, TTL, TTLL1, TTLL11, TTLL2, TTLL3, TTLL6,
TTLL7, TTLL9, TTN, TTPA, TTPAL, TTTY5, TTYH1, TTYH2, TTYH3, TUBAP2, TUBBP2, TUBBP5, TUFM, TUSC2, TUSC3, TWF1, TWNK, TXK, TXN2, TXNDC12, TXNDC15, TXNDC5, TXNDC8, TXNDC9, TXNRD1,
TXNRD2, TYMP, TYMS, TYROBP, TYRP1, TYSND1, TYW1, TYW1B, TYW2, TYW5, U2SURP, UAP1, UBAC2, UBALD1, UBAP1L, UBAP2, UBD, UBE2A, UBE2B, UBE2C, UBE2D1, UBE2D2, UBE2D3, UBE2D4, UBE2DNL,
UBE2F, UBE2G1, UBE2G2, UBE2I, UBE2J1, UBE2J2, UBE2K, UBE2L6, UBE2N, UBE2NL, UBE2O, UBE2Q2, UBE2QL1, UBE2T, UBE2U, UBE2V1, UBE2V2, UBE2W, UBE2Z, UBE3C, UBE4A, UBIAD1, UBL3, UBL4B, UBL5,
UBL7, UBN2, UBP1, UBQLN4, UBR4, UBTFL3, UBTFL7, UBXN11, UBXN4, UBXN6, UBXN8, UCHL3, UCHL5, UCKL1, UCMA, UCN2, UCP1, UCP2, UCP3, UEVLD, UFD1, UFM1, UFSP2, UGGT1, UGGT2,
UGT1A10, UGT1A3, UGT1A4, UGT1A5, UGT1A6, UGT1A7, UGT1A8, UGT1A9, UGT2A1, UGT2A3, UGT2B10, UGT2B11, UGT2B15, UGT2B17, UGT2B28, UGT2B4, UGT2B7, UGT3A1, UGT3A2, UGT8, UIMC1, ULBP1, ULBP2, ULK3, ULK4P3,
UMODL1, UNC13B, UNC13C, UNC45A, UNC5B, UNC79, UNC93B1, UNC93B6, UNCX, UNG, UPK3A, UPK3B, UPP1, UQCC1, UQCC4, UQCR10, UQCR11, UQCRB, UQCRC1, UQCRC2, UQCRFS1, UQCRFS1P2, UQCRHL, UQCRQ, URB1,
URB2, URGCP, URM1, UROD, UROS, USB1, USE1, USF3, USP15, USP22, USP24, USP28, USP30, USP34, USP35, USP38, USP39, USP40, USP43, USP45, USP46-DT, USP47, USP48, USP6NL, USP9X,
USPL1, UTP14A, UTP15, UTP18, UTP25, UTP4, UTP6, UTRN, UTS2, UTS2B, UVRAG, UXS1, UXT, VAMP1, VAMP2, VAMP3, VAMP4, VAMP7, VAMP8, VANGL2, VAPA, VAPB, VARS1, VARS2, VASH2,
VASN, VAV2, VCAM1, VCAN, VCP, VCPKMT, VDAC1, VDAC2, VDAC3, VEPH1, VEZT, VGF, VIL1, VILL, VIM, VIPAS39, VIRMA, VIT, VKORC1, VKORC1L1, VMA12, VMA22, VMO1, VMP1, VN1R1,
VN1R17P, VN1R5, VNN3P, VPS13A, VPS13B, VPS13C, VPS13D, VPS16, VPS25, VPS29, VPS33B, VPS35, VPS35L, VPS36, VPS37A, VPS4A, VPS4B, VPS50, VPS52, VPS53, VPS9D1, VRK1, VRK2, VSIG1, VSIG10,
VSIG10L, VSIR, VSTM1, VSTM2A, VSTM2B, VSTM2L, VSTM4, VSTM5, VTA1, VTCN1, VTI1A, VTI1B, VWA1, VWA3A, VWA3B, VWA5A, VWA5B1, VWA5B2, VWA7, VWA8, VWF, WAC, WAPL, WARS2, WASH3P,
WASH5P, WASH6P, WASHC1, WASHC4, WASHC5, WDCP, WDFY4, WDHD1, WDPCP, WDR1, WDR11, WDR13, WDR17, WDR19, WDR24, WDR26, WDR27, WDR31, WDR33, WDR36, WDR4, WDR41, WDR43, WDR44, WDR45,
WDR45B, WDR49, WDR53, WDR54, WDR59, WDR62, WDR64, WDR72, WDR74, WDR75, WDR82, WDR82P1, WDR86, WDR87, WDR90, WDR91, WFIKKN1, WHAMM, WHAMMP2, WHR1, WHRN, WIZ, WNK4, WNT1, WNT4,
WNT9A, WRAP73, WRNIP1, WSB1, WSCD1, WSCD2, WTIP, WWC1, WWC2, WWOX, WWP1, WWP2, XAGE5, XBP1, XG, XIRP1, XK, XKR4, XKR5, XKR6, XKR7, XKR8, XKR9, XPNPEP1, XPNPEP3,
XPO4, XPO5, XPO7, XPOT, XPR1, XRCC2, XRN2, XRRA1, XTBD1, XTBD1P1, XXYLT1, XYLB, XYLT1, XYLT2, YARS2, YBEY, YIF1A, YIF1B, YIPF1, YIPF4, YIPF5, YIPF7, YME1L1, YOD1, YPEL3,
YRDC, YTHDF1, YWHAG, YWHAZP9, YY1AP1, ZACN, ZAN, ZBED1, ZBED10P, ZBED1P1, ZBTB32, ZBTB38, ZBTB47, ZC2HC1C, ZC3H12C, ZC3H12D, ZC3H14, ZC3H7A, ZC3HAV1L, ZC3HC1, ZDHHC1, ZDHHC11, ZDHHC12, ZDHHC13, ZDHHC14,
ZDHHC15, ZDHHC16, ZDHHC17, ZDHHC18, ZDHHC19, ZDHHC2, ZDHHC20, ZDHHC21, ZDHHC22, ZDHHC23, ZDHHC24, ZDHHC3, ZDHHC5, ZDHHC6, ZDHHC7, ZDHHC8, ZDHHC9, ZFHX4, ZFPM2, ZFTRAF1, ZFYVE27, ZFYVE28, ZG16, ZG16B, ZIC4,
ZMAT1, ZMPSTE24, ZMYM6, ZMYND10, ZNF133, ZNF197, ZNF215, ZNF280D, ZNF33A, ZNF33B, ZNF365, ZNF385A, ZNF385B, ZNF395, ZNF407, ZNF436, ZNF436-AS1, ZNF438, ZNF468, ZNF488, ZNF503, ZNF503-AS2, ZNF511, ZNF527, ZNF541,
ZNF557, ZNF568, ZNF611, ZNF618, ZNF644, ZNF717, ZNF804B, ZNF815P, ZNFX1, ZNG1A, ZNG1B, ZNG1F, ZP3, ZPBP, ZSWIM1, ZSWIM4, ZSWIM9, ZUP1, ZWILCH, ZXDC, ZYG11A, ZYG11B
